Organism: Homo sapiens
Source: DSigDB
Evidence: PubChem bioassay activity

Targets (1):
- MRGPRX1 (MAS related GPR family member X1)

Compound: FLUTICASONE PROPIONATE
